PRESYNAPTIC ACTIVE ZONE
Homo sapiens, Enrichr library COMPARTMENTS Curated 2025

Set type: proteins located in a subcellular compartment
Resource: https://compartments.jensenlab.org/Search

Genes (38):
- ADCY8 (adenylate cyclase 8)
- PCLO (piccolo presynaptic cytomatrix protein)
- RIMS4 (regulating synaptic membrane exocytosis 4)
- STX3 (syntaxin 3)
- ERC1 (ELKS/RAB6-interacting/CAST family member 1)
- NUFIP1 (nuclear FMR1 interacting protein 1)
- BRSK1 (BR serine/threonine kinase 1)
- ERC2 (ELKS/RAB6-interacting/CAST family member 2)
- STX19 (syntaxin 19)
- PPFIA4 (PPFI scaffold protein A4)
- RAB3A (RAB3A, member RAS oncogene family)
- UNC13B (unc-13 homolog B)
- PPFIBP2 (PPFIB scaffold protein 2)
- GAD1 (glutamate decarboxylase 1)
- STX2 (syntaxin 2)
- RIMS1 (regulating synaptic membrane exocytosis 1)
- UNC13A (unc-13 homolog A)
- RIMS2 (regulating synaptic membrane exocytosis 2)
- LRFN3 (leucine rich repeat and fibronectin type III domain containing 3)
- STX11 (syntaxin 11)
- UNC13C (unc-13 homolog C)
- SYT12 (synaptotagmin 12)
- PPFIA1 (PPFI scaffold protein A1)
- PPFIBP1 (PPFIB scaffold protein 1)
- SYP (synaptophysin)
- DAO (D-amino acid oxidase)
- STX1A (syntaxin 1A)
- BSN (bassoon presynaptic cytomatrix protein)
- PPFIA3 (PPFI scaffold protein A3)
- TRIO (trio Rho guanine nucleotide exchange factor)
- PNISR (PNN interacting serine and arginine rich protein)
- PPFIA2 (PPFI scaffold protein A2)
- GRM7 (glutamate metabotropic receptor 7)
- LRFN1 (leucine rich repeat and fibronectin type III domain containing 1)
- ARHGAP44 (Rho GTPase activating protein 44)
- GPER1 (G protein-coupled estrogen receptor 1)
- RIMS3 (regulating synaptic membrane exocytosis 3)
- CDH2 (cadherin 2)
